regulation of protein kinase activity (GO:0045859)
Caenorhabditis elegans, WormEnrichr library GO Biological Process GeneRIF

Set type: genes linked to the term through PubMed papers that mention both

Genes (37):
- cdc-42 (Cell division control protein 42 homolog)
- cmk-1 (Calcium/calmodulin-dependent protein kinase type 1)
- daf-16 (Forkhead box protein O)
- daf-2 (Insulin-like receptor subunit beta;Protein kinase domain-containing protein;receptor protein-tyrosine kinase)
- dapk-1 (Death-associated protein kinase dapk-1;non-specific serine/threonine protein kinase)
- dop-3 (Dopamine receptor 3)
- dpl-1 (Transcription factor dpl-1)
- glr-1 (Glutamate receptor 1)
- gmeb-1 (SAND domain-containing protein)
- grk-2 (G protein-coupled receptor kinase 2)
- gsk-3 (Glycogen synthase kinase-3)
- gsp-1 (Serine/threonine-protein phosphatase PP1-alpha)
- gsp-2 (Serine/threonine-protein phosphatase PP1-beta)
- hpk-1 (Homeodomain-interacting protein kinase 1)
- hsf-1 (Heat shock transcription factor hsf-1)
- hsp-60 (Chaperonin homolog Hsp-60, mitochondrial;Heat shock protein 60)
- hsp-90 (Heat shock protein 90)
- ire-1 (Serine/threonine-protein kinase;non-specific serine/threonine protein kinase)
- kin-10 (Casein kinase II subunit beta)
- ksr-1 (Kinase suppressor of Ras A)
- lgl-1 (Lethal giant larvae homologue 2 domain-containing protein)
- lin-45 (Raf homolog serine/threonine-protein kinase)
- mbk-1 (Dual specificity tyrosine-phosphorylation-regulated kinase mbk-1)
- mrck-1 (Serine/threonine-protein kinase mrck-1;non-specific serine/threonine protein kinase)
- nca-2 (Ion transport domain-containing protein)
- par-1 (Serine/threonine-protein kinase par-1)
- pinn-1 (Peptidyl-prolyl cis-trans isomerase)
- pkc-2 (Protein kinase C;Protein kinase C-like 2)
- pmk-3 (Mitogen-activated protein kinase pmk-3;mitogen-activated protein kinase)
- pph-5 (Serine/threonine specific protein phosphatases domain-containing protein;Serine/threonine-protein phosphatase 5)
- skn-1 (BZIP domain-containing protein;Protein skinhead-1)
- sorf-1 (Suppressor of organelle fusion 1)
- sorf-2 (Suppressor of organelle fusion 2)
- ssup-72 (RNA polymerase II subunit A C-terminal domain phosphatase ssup-72)
- sydn-1 (Synaptic defective enhancer 1)
- trx-1 (Thioredoxin-1)
- vav-1 (Protein vav;Protein vav-1)
